microRNA set: TBRG1
Species: Homo sapiens
Database: miEAA, NPInter precursor

microRNAs (2):
hsa-mir-137, hsa-mir-6838
